Adhesion G protein-coupled receptors, subfamily E (ADGRE)
Homo sapiens, HGNC gene groups

Identifier: HGNC group 915
Parent terms: subgroup of Adhesion G protein-coupled receptors (ADGR)

Members (5):
- ADGRE1 (adhesion G protein-coupled receptor E1)
- ADGRE2 (adhesion G protein-coupled receptor E2)
- ADGRE3 (adhesion G protein-coupled receptor E3)
- ADGRE4P (adhesion G protein-coupled receptor E4, pseudogene)
- ADGRE5 (adhesion G protein-coupled receptor E5)
